tRNA pseudouridine synthase activity
Escherichia coli K-12, Gene Ontology annotations

Catalysis of the reaction: tRNA uridine = tRNA pseudouridine. Conversion of uridine in a tRNA molecule to pseudouridine by rotation of the C1'-N-1 glycosidic bond of uridine in RNA to a C1'-C5.

Identifier: GO:0106029
Synonyms: transfer ribonucleate pseudouridine synthetase activity; transfer RNA pseudouridine synthetase activity; tRNA-pseudouridine synthase activity; tRNA-uridine isomerase activity; tRNA-uridine uracilmutase activity
Parent terms: is a pseudouridine synthase activity; is a catalytic activity, acting on a tRNA
Child terms with annotated genes: tRNA pseudouridine(38-40) synthase activity (1); tRNA pseudouridine(55) synthase activity (1); tRNA pseudouridine(65) synthase activity (1); tRNA pseudouridine(13) synthase activity (1); tRNA pseudouridine(32) synthase activity (1)
Aspect: molecular function
Evidence codes: IBA biological aspect of ancestor; IDA direct assay; IEA electronic annotation; IMP mutant phenotype

Genes annotated directly (6):
- truC (tRNA pseudouridine(65) synthase): enables, IMP PMID:11720289
- truD (tRNA pseudouridine(13) synthase): enables, IDA PMID:12756329
- truA (tRNA pseudouridine(38-40) synthase): enables, IDA PMID:3276686; IBA
- truB (tRNA pseudouridine(55) synthase): enables, IDA PMID:7489483
- rluF (23S rRNA pseudouridine(2604) and tRNA(Tyr) pseudouridine(35) synthase): enables, IDA PMID:27551044; IEA
- rluA (23S rRNA pseudouridine(746) and tRNA pseudouridine(32) synthase): enables, IDA PMID:7493321
